# PMC9404532-NIHMS1788564-supplement-Supplementary Tables 1-8.xlsx-Supp Table 6-MYC UP V1 DN

Organism: Homo sapiens
Source: Enrichr library Rummagene signatures
Set type: gene sets mined from supplementary tables of open-access papers
Resource: https://rummagene.com/

Labelled up (164):
ABHD3 ACAT2 ADGRF1 ADHFE1 AGER AGO4 AKR1C1 AKR1C2 AKR1C3 AKR1C4 ANGPTL4 ARRDC3 ASAP3 ATL1 ATXN7L3 B9D2 BANF2 BCAR1 BCL9 BCO2 BMAL1 CA7 CCDC82 CCL20 CD1D
CDCA8 CDKL5 CLCA4 CLIP2 CLSTN3 COP1 CPNE2 CXCL1 CXCL2 CXCL3 DEPP1 DSG1 DUSP18 EREG FBXO27 FGD2 FGD6 GALNTL6 GAMT GAS2L2 GBP1 GBP2 GBP3 GINS1 GJB5
GPRC5A GRHL1 GRID1 H2AC4 H2AC8 HEG1 HIP1 HOXB2 HOXC4 IL18 IL1R1 IL6 IRAK2 IRGC JOSD1 KATNAL1 KLF12 KMT2D KRT80 KRTAP2-1 KRTAP2-2 KRTAP2-3 KRTAP2-4 LMTK3 LYPD3
MAP3K6 MCHR1 MEGF6 MGARP MICAL1 MIGA2 MISP MMP1 MMP3 MMP9 MN1 MTMR11 NBEAL1 NGFR NID2 NR6A1 NRP1 NTF4 NYNRIN OR2A4 OR2A7 OSBP2 PAK3 PBX3 PBX4
PC PCDHB4 PDK2 PDZD2 PJA2 PLAT PLEKHA2 PLEKHG2 PLK1 PLK5 PODN POGZ PPARD PPM1N PRRT2 PRSS33 PSMC3IP PTK2B PTPRE RAB4B RAP1A REC8 RHBDL2 RNASE4 RNF152
RNF19A S100A8 S100A9 SANBR SDR16C5 SERPINB1 SKIL SLC6A1 SLC6A14 SLITRK6 SMURF1 SPNS3 SPOCD1 SPRR1B SPTB SRGAP2 STPG1 SYNE3 SYT1 TEP1 TGM2 TGM5 TLR2 TNFAIP2 TP53INP1
TRIM56 TRPM4 TTC7B TUBA1A UTS2R VAMP1 WDR47 WNT5B WNT9A ZFTA ZNF236 ZNF334 ZNF414 ZNF467

Study: PMC9404532
